# ABHD15-AS1

Organism: Homo sapiens
Source: Enrichr library lncHUB lncRNA Co-Expression
Set type: genes whose expression correlates most with the named gene across public RNA-seq samples
Resource: https://amp.pharm.mssm.edu/lnchub/

Genes (100):
AARSD1, ABHD15, ACBD4, ACOT13, APOC1, ARL6IP4, ATOX1, ATP5F1D, ATP5ME, ATP5PD, AURKAIP1, BLOC1S1, C12orf43, C19orf73, CCDC107, CCDC12, CCS, CDC26, CDPF1, CHMP2A, CHMP6, CISD3, COMMD4, COX14, DECR2,
DHRS4L2, DLEC1, DNAJC17, DNLZ, ECI1, EDF1, ELOB, EMC6, ENDOG, ETFB, FAM174C, FKBP2, FUOM, GADD45GIP1, GALK1, GAMT, GCHFR, HEXIM2, HINT2, HMGCL, HSCB, HSPB9, ISOC2, LAMTOR2, LENG1,
LIME1, LSMEM2, MED11, MGMT, MICOS13, MPND, MPST, MRPL23, MRPL27, MRPL28, MRPL52, MRPL54, MRPL55, MSRB2, MYL5, NDUFA2, NDUFA3, NDUFAF8, NDUFB1, NDUFB10, NR1I3, NT5C, OCEL1, OXER1, PCYT2,
PET100, PEX11G, PMFBP1, PRADC1, PSMC3IP, PTGES3L-AARSD1, RAD9A, RFNG, RNF181, ROMO1, SDSL, SELENOO, SNRNP35, SURF1, TACO1, TEN1, TMEM208, TMEM219, TMEM256, TP53I13, ZFAND2B, ZGPAT, ZNF593, ZNF688, ZNHIT1
